GO term: calcium channel activity
Species: Canis lupus familiaris
Database: Gene Ontology annotations
Description: Enables the energy-independent facilitated diffusion of a calcium ion through a transmembrane aqueous pore or channel.
Identifier: GO:0005262
Parent terms: is a monoatomic cation channel activity; is a calcium ion transmembrane transporter activity
Child terms with annotated genes: voltage-gated calcium channel activity (38); stretch-activated, monoatomic cation-selective, calcium channel activity (3); store-operated calcium channel activity (10); ligand-gated calcium channel activity (27)
Aspect: molecular function
Evidence codes: IBA biological aspect of ancestor; IEA electronic annotation

Genes annotated directly (5):
- TRPV5 (transient receptor potential cation channel subfamily V member 5): enables, IEA; IBA
- GRIN3B (glutamate ionotropic receptor NMDA type subunit 3B): contributes to, IEA
- TRPV6 (transient receptor potential cation channel subfamily V member 6): enables, IEA; IBA
- PKD2 (polycystin 2, transient receptor potential cation channel): contributes to, IEA | enables, IEA
- TMCO1 (transmembrane and coiled-coil domains 1): enables, IEA; IBA

Genes annotated directly: enables, IEA (31):
CATSPER1, PSEN1, TRPC6, TRPC7, TRPA1, TRPM8, TMC2, TRPC5, SLC24A1, RYR2, CACNA1D, TRPC3, PANX1, PANX3, SEC61A1, TRPM3, TRPC1, MCOLN1, ITPR3, ITPR2, TRPC4, ANO9, TPCN2, RYR1, TMC1,
ORAI1, ITPR1, GRIN3A, RYR3, GRIN2A, TRPC2

Genes annotated directly: enables, IBA (8):
A0A8I3MQ85, A0A8I3NNK4, FAIM2, GHITM, TMBIM1, TMBIM4, TMBIM6, TRPM6

Genes annotated directly: enables, IBA; IEA (15):
MCU PKD1L3 PKD2L1 PKD2L2 PKDREJ SLC24A2 SLC24A3 SLC24A4 SLC24A5 TRPM1 TRPM7 TRPV1 TRPV2 TRPV3 TRPV4

Further genes annotated to more specific terms (49):
- CACNG4 (calcium voltage-gated channel auxiliary subunit gamma 4)
- CACNB1 (calcium voltage-gated channel auxiliary subunit beta 1)
- GRM7 (glutamate metabotropic receptor 7)
- CACNA1B (calcium voltage-gated channel subunit alpha1 B)
- CACNG2 (calcium voltage-gated channel auxiliary subunit gamma 2)
- TSPOAP1 (TSPO associated protein 1)
- NALF2 (NALCN channel auxiliary factor 2)
- CALHM1 (calcium homeostasis modulator 1)
- TRPM2 (transient receptor potential cation channel subfamily M member 2)
- CACNB3 (calcium voltage-gated channel auxiliary subunit beta 3)
- P2RX1 (purinergic receptor P2X 1)
- CACNA2D4 (calcium voltage-gated channel auxiliary subunit alpha2delta 4)
- CACNA2D2 (calcium voltage-gated channel auxiliary subunit alpha2delta 2)
- CACNG1 (calcium voltage-gated channel auxiliary subunit gamma 1)
- CACNA2D3 (calcium voltage-gated channel auxiliary subunit alpha2delta 3)
- MCOLN3 (mucolipin TRP cation channel 3)
- CACNG3 (calcium voltage-gated channel auxiliary subunit gamma 3)
- P2RX4 (purinergic receptor P2X 4)
- GRIK2 (glutamate ionotropic receptor kainate type subunit 2)
- CACNG5 (calcium voltage-gated channel auxiliary subunit gamma 5)
- MCOLN2 (mucolipin TRP cation channel 2)
- GRIK3 (glutamate ionotropic receptor kainate type subunit 3)
- CACNA1S (calcium voltage-gated channel subunit alpha1 S)
- GRIN2B (glutamate ionotropic receptor NMDA type subunit 2B)
- CACHD1 (cache domain containing 1)
- TRPM5 (transient receptor potential cation channel subfamily M member 5)
- CACNA2D1 (calcium voltage-gated channel auxiliary subunit alpha2delta 1)
- ORAI3 (ORAI calcium release-activated calcium modulator 3)
- CACNA1C (calcium voltage-gated channel subunit alpha1 C)
- CACNB4 (calcium voltage-gated channel auxiliary subunit beta 4)
- CATSPER4 (cation channel sperm associated 4)
- CACNA1H (calcium voltage-gated channel subunit alpha1 H)
- TRPM4 (transient receptor potential cation channel subfamily M member 4)
- CACNG7 (calcium voltage-gated channel auxiliary subunit gamma 7)
- NALF1 (NALCN channel auxiliary factor 1)
- CATSPER3 (cation channel sperm associated 3)
- CATSPER2 (cation channel sperm associated 2)
- CACNA1A (calcium voltage-gated channel subunit alpha1 A)
- GRIN1 (glutamate ionotropic receptor NMDA type subunit 1)
- ORAI2 (ORAI calcium release-activated calcium modulator 2)
- CACNA1G (calcium voltage-gated channel subunit alpha1 G)
- CACNA1E (calcium voltage-gated channel subunit alpha1 E)
- TPCN1 (two pore segment channel 1)
- CACNA1I (calcium voltage-gated channel subunit alpha1 I)
- BNIP1 (BCL2 interacting protein 1)
- GRIN2D (glutamate ionotropic receptor NMDA type subunit 2D)
- CACNB2 (calcium voltage-gated channel auxiliary subunit beta 2)
- CACNA1F (calcium voltage-gated channel subunit alpha1 F)
- CACNG8 (calcium voltage-gated channel auxiliary subunit gamma 8)
